Organism: Rattus norvegicus
Source: Gene Ontology annotations
Aspect: biological process
Further genes annotated only to more specific terms: 310
Evidence codes: IDA direct assay; IEA electronic annotation; IEP expression pattern; ISO sequence orthology

Genes annotated directly (20):
- Adnp (activity-dependent neuroprotector homeobox): involved in, IEP PMID:19130308
- Aldob (aldolase, fructose-bisphosphate B): involved in, IEP PMID:6689021
- Apob (apolipoprotein B): involved in, IDA PMID:16672736
- Cst3 (cystatin C): involved in, IEP PMID:11246163; IEP PMID:9222450
- Dspp (dentin sialophosphoprotein): involved in, IEP PMID:20088703
- G6pc1 (glucose-6-phosphatase catalytic subunit 1): involved in, IEP PMID:26883980
- Gip (gastric inhibitory polypeptide): involved in, IEP PMID:18685191
- Got1 (glutamic-oxaloacetic transaminase 1): involved in, IEP PMID:29101047
- Grin2a (glutamate ionotropic receptor NMDA type subunit 2A): involved in, IEP PMID:19695778
- Grin2b (glutamate ionotropic receptor NMDA type subunit 2B): involved in, IEP PMID:19695778
- Hmbs (hydroxymethylbilane synthase): involved in, IEP PMID:17285311
- Hnf1a (HNF1 homeobox A): involved in, IEA
- Hnf1b (HNF1 homeobox B): involved in, IEP PMID:10580588; IEA
- Lipc (lipase C, hepatic type): involved in, IEP PMID:15744060
- Lyn (LYN proto-oncogene, Src family tyrosine kinase): involved in, IEP PMID:10330413
- Map1b (microtubule-associated protein 1B): involved in, IEP PMID:16219303; IEP PMID:8592116
- Nos3 (nitric oxide synthase 3): involved in, IEP PMID:29298510
- Nqo1 (NAD(P)H quinone dehydrogenase 1): involved in, IEP PMID:31933629
- Rap1a (RAP1A, member of RAS oncogene family): involved in, IEP PMID:9149109
- Rap1b (RAP1B, member of RAS oncogene family): involved in, IEP PMID:9149109

Genes annotated directly: acts upstream of or within, ISO (4):
Asb3, Il1b, P2rx2, P2rx3

GO term: response to carbohydrate
Any process that results in a change in state or activity of a cell or an organism (in terms of movement, secretion, enzyme production, gene expression, etc.) as a result of a carbohydrate stimulus.
Identifier: GO:0009743
Synonyms: response to carbohydrate stimulus
Parent terms: is a response to oxygen-containing compound
Child terms with annotated genes: response to monosaccharide (291); response to disaccharide (14); cellular response to carbohydrate stimulus (176); response to sorbitol (9); response to raffinose (3)
